Organism: Homo sapiens
Source: Gene Ontology annotations
Aspect: molecular function
Evidence codes: EXP inferred from experiment; IEA electronic annotation

Genes annotated directly (1):
- BLVRB: enables, EXP PMID:18241201; IEA

GO term: FMN reductase (NADPH) activity
Catalysis of the reaction: FMNH2 + NADP+ = FMN + NADPH + 2 H+.
Identifier: GO:0052873
Synonyms: NADPH dehydrogenase (FMN) activity
Parent terms: is a FMN reductase [NAD(P)H] activity
